Organism: Saccharomyces cerevisiae S288C
Source: Gene Ontology annotations
Aspect: cellular component
Evidence codes: EXP inferred from experiment; IBA biological aspect of ancestor; IDA direct assay; IEA electronic annotation; IMP mutant phenotype; IPI physical interaction; ISS sequence or structural similarity; TAS traceable author statement

Genes annotated directly (107):
- ACO1 (aconitate hydratase ACO1): located in, IDA PMID:15692048
- ADH3 (alcohol dehydrogenase ADH3): located in, EXP PMID:1101965; EXP PMID:2188098; EXP PMID:2943982; IDA PMID:3550419; 1 more
- ADK2 (adenylate kinase ADK2): is active in, IDA PMID:8537371; IBA | located in, IDA PMID:8537371; IEA
- AIM32 (Aim32p): located in, IDA PMID:30879301; IDA PMID:34461091
- AIM45 (Aim45p): located in, IDA PMID:41400464; IEA
- ALD5 (aldehyde dehydrogenase (NAD(P)(+)) ALD5): located in, EXP PMID:9473035; IEA
- ARG2 (acetyl-CoA:L-glutamate N-acetyltransferase): is active in, IBA | located in, IDA PMID:205532
- ARG56 (bifunctional acetylglutamate kinase/N-acetyl-gamma-glutamyl-phosphate reductase): is active in, IBA | located in, IDA PMID:1851947; IEA
- ARG7 (glutamate N-acetyltransferase): is active in, IBA | located in, IDA PMID:205532; IEA
- ARG8 (acetylornithine transaminase): is active in, IBA | located in, IDA PMID:205532; IEA
- ATP11 (Atp11p): located in, IDA PMID:1532796
- ATP12 (ATP synthase complex assembly protein ATP12): located in, IDA PMID:1826907
- BAT1 (branched-chain-amino-acid transaminase BAT1): located in, EXP PMID:21267457; IDA PMID:8798704; IEA
- BOL1 (Bol1p): is active in, IBA | located in, IDA PMID:27532772; IEA
- BOL3 (Bol3p): is active in, IBA | located in, IDA PMID:27532772; IEA
- CBP6 (Cbp6p): located in, TAS
- CCA1 (tRNA adenylyltransferase): is active in, IDA PMID:1634528 | located in, IDA PMID:1634528; IEA
- CIM1: located in, IDA PMID:37850632; IEA
- CIT1 (citrate (Si)-synthase CIT1): is active in, IBA | located in, IEA
- COA2 (Coa2p): is active in, IBA | located in, IDA PMID:18541668
- COQ5 (2-hexaprenyl-6-methoxy-1,4-benzoquinone methyltransferase): located in, IDA PMID:9083048
- COQ8 (protein kinase COQ8): located in, IDA PMID:18801050
- COX14 (Cox14p): located in, IDA PMID:15306853
- CTA1 (catalase A): located in, IDA PMID:14998369
- CYM1 (pitrilysin family metalloprotease): is active in, IDA PMID:21621546; IBA | located in, IDA PMID:21621546; IEA
- DDL1 (putative carboxylic ester hydrolase): located in, IDA PMID:27746179 | part of, IDA PMID:27746179
- DLD2 (D-lactate dehydrogenase): located in, IDA PMID:10509019; IEA
- ETR1 (enoyl-): located in, EXP PMID:11509667; IEA
- FMC1 (Fmc1p): is active in, IBA | located in, IDA PMID:11096112
- FMT1 (methionyl-tRNA formyltransferase): located in, EXP PMID:30409808; IEA
- FUM1 (fumarase FUM1): located in, IDA PMID:11585823; EXP PMID:20231875; EXP PMID:3040736; IEA
- GEP4 (phosphatidylglycerophosphatase): located in, IDA PMID:20485265
- GLO4 (hydroxyacylglutathione hydrolase GLO4): located in, IDA PMID:9261170; IEA
- GRX5 (monothiol glutaredoxin GRX5): is active in, IBA | located in, IDA PMID:11950925; IDA PMID:15456753; IEA
- GUF1 (GTPase GUF1): located in, IDA PMID:18442968; IEA
- HEM1 (5-aminolevulinate synthase): located in, IDA PMID:3023841; EXP PMID:6381051; IEA
- HMI1 (ATP-dependent 3'-5' DNA helicase): located in, IDA PMID:10409639
- HSP10 (Hsp10p): is active in, IBA | located in, IDA PMID:7903252; IEA
- HSP60 (chaperone ATPase HSP60): is active in, IBA | located in, TAS; IEA
- HSP78 (chaperone ATPase HSP78): is active in, IBA | located in, IDA PMID:8413229; IEA
- IBA57 (Iba57p): is active in, IBA | located in, IDA PMID:18086897; IEA
- ICL2 (methylisocitrate lyase ICL2): is active in, IBA | located in, IDA PMID:11092862; IEA
- IDH1 (isocitrate dehydrogenase (NAD(+)) IDH1): located in, IDA PMID:8626605
- IRC3 (double-stranded DNA-dependent ATPase): is active in, IBA | located in, IDA PMID:25389272
- ISA1 (Fe-binding Fe/S cluster assembly protein ISA1): located in, IDA PMID:10805735; IEA
- ISA2 (Isa2p): located in, IDA PMID:10913600; IEA
- ISD11 (Isd11p): located in, IDA PMID:16341089; IDA PMID:16341090
- ISU1 (iron-binding protein ISU1): is active in, IBA | located in, IDA PMID:10468587; EXP PMID:10588895; IDA PMID:15143178; EXP PMID:16823961; 1 more
- ISU2 (putative iron-binding protein ISU2): is active in, IBA | located in, IDA PMID:10468587; EXP PMID:10588895; IDA PMID:15143178; IEA
- JAC1 (J-type chaperone JAC1): located in, IDA PMID:11171977; IDA PMID:11273703; TAS; IEA
- MAM33 (Mam33p): is active in, IDA PMID:9305894; IBA | located in, IDA PMID:9305894; IEA
- MAS1: located in, EXP PMID:3044780; TAS; IEA
- MAS2 (mitochondrial-processing protease subunit alpha): located in, EXP PMID:2007593; TAS; IEA
- MCX1 (Mcx1p): is active in, IBA | located in, IDA PMID:9827555
- MDH1 (malate dehydrogenase MDH1): located in, IDA PMID:9774331; IEA
- MDJ1 (Mdj1p): is active in, IPI with SSC1 PMID:8943361 | located in, IDA PMID:15383543
- MGE1: located in, IDA PMID:8022808; IEA
- MMF1 (isoleucine biosynthesis protein MMF1): located in, IDA PMID:11003673; IEA
- MNE1 (Mne1p): located in, IDA PMID:21257754
- MRH4 (ATP-dependent RNA helicase): is active in, IBA | located in, IDA PMID:24206665
- MRP10: located in, EXP PMID:24360785; IEA
- MRX4 (Mrx4p): is active in, IDA PMID:40637229
- MRX6 (Mrx6p): located in, IDA PMID:31532710
- MSC6 (Msc6p): located in, IDA PMID:26780366
- MSK1 (lysine--tRNA ligase MSK1): located in, EXP PMID:2016746; IEA
- MSM1 (methionine--tRNA ligase MSM1): located in, EXP PMID:2645139; IEA
- MSS116 (ATP-dependent RNA helicase): located in, IMP PMID:2535893; IEA
- MSS2 (Mss2p): located in, IDA PMID:11604502
- MSW1 (tryptophan--tRNA ligase MSW1): is active in, IBA | located in, IEA
- MTF1 (RNA polymerase specificity factor): is active in, IBA | located in, IDA PMID:12270918
- MZM1 (Mzm1p): is active in, IBA | located in, IDA PMID:20404342; IEA
- NAM2 (leucine--tRNA ligase NAM2): located in, EXP PMID:1990003; IEA
- NDI1 (NADH-ubiquinone reductase (H(+)-translocating) NDI1): located in, IDA PMID:1900238; IMP PMID:1900238
- NFU1 (Nfu1p): located in, IDA PMID:10468587; IEA
- OCT1 (metalloendopeptidase): is active in, IBA | located in, IDA PMID:8035833; IEA
- PDA1 (pyruvate dehydrogenase (acetyl-transferring) subunit E1 alpha): is active in, IBA | located in, IEA
- PET309 (Pet309p): located in, ISS
- PET54 (Pet54p): located in, IDA PMID:8389363
- PIM1 (ATP-dependent Lon protease PIM1): is active in, IBA | located in, IMP PMID:8146662; IMP PMID:8276800; IEA
- PKP1 (protein kinase PKP1): located in, EXP PMID:16823961; IEA
- POS5 (NADH kinase): is active in, IDA PMID:12727869; IBA | located in, IDA PMID:12727869; EXP PMID:16823961; IEA
- PPX1 (exopolyphosphatase): is active in, IMP PMID:12946255
- PSO2 (DNA cross-link repair protein PSO2): is active in, IDA PMID:35482533
- PTC6 (type 2C protein phosphatase PTC6): located in, EXP PMID:17166847; IDA PMID:18180296; IEA
- PTH1 (aminoacyl-tRNA hydrolase): is active in, IDA PMID:41118763
- PUT2 (1-pyrroline-5-carboxylate dehydrogenase): is active in, IBA | located in, IDA PMID:3025596
- QRI7 (putative N(6)-L-threonylcarbamoyladenine synthase): is active in, IMP PMID:21183954
- RAD51 (recombinase RAD51): located in, IDA PMID:26540255
- RAD59 (Rad59p): located in, IDA PMID:26540255
- RPM2 (ribonuclease P): located in, IDA PMID:7544434
- RPO41 (DNA-directed RNA polymerase): located in, IDA PMID:2426263; IDA PMID:3517858
- SCY1 (Scy1p): located in, IDA PMID:38126114
- SDH5 (succinate dehydrogenase assembly factor SDH5): is active in, IDA PMID:19628817 | located in, IDA PMID:19628817; IEA
- SDH7 (Sdh7p): located in, IDA PMID:24954417; IEA
- SDH8 (Sdh8p): located in, IDA PMID:24954416; IEA
- SLM3 (tRNA-5-taurinomethyluridine 2-sulfurtransferase): located in, TAS
- SOD2 (superoxide dismutase SOD2): located in, IDA PMID:238997; ISS; IEA
- SSC1 (Hsp70 family ATPase SSC1): located in, EXP PMID:2265609; IEA
- SSQ1 (Hsp70 family ATPase SSQ1): located in, EXP PMID:10779357; EXP PMID:11273703; IDA PMID:8707841; IEA
- STE23 (metalloendopeptidase): is active in, IDA PMID:28228553 | located in, IEA
- TAM41 (putative phosphatidate cytidylyltransferase): located in, IDA PMID:16790493; IDA PMID:16943180
- TRM5 (tRNA (guanine) methyltransferase): is active in, IBA | located in, IDA PMID:17652090; IEA
- TUF1 (translation elongation factor Tu): located in, EXP PMID:3301847; IEA
- YAH1 (adrenodoxin): located in, IDA PMID:10375636; EXP PMID:10655482; IEA
- YFH1 (ferroxidase): located in, IDA PMID:10428860; TAS; IEA
- YHB1 (flavohemoglobin): located in, IDA PMID:15611069
- ZIM17 (Zim17p): located in, IDA PMID:15383543; IDA PMID:15992824

Genes annotated directly: is active in, IBA (4):
AXL1 CIT2 CIT3 TCM62

Genes annotated directly: located in, IEA (35):
- AAT1 (aspartate transaminase AAT1)
- AIM23 (Aim23p)
- ALD4 (aldehyde dehydrogenase (NADP(+)) ALD4)
- ALT1 (alanine transaminase ALT1)
- CCP1 (cytochrome-c peroxidase)
- CIR1 (Cir1p)
- CPR3 (peptidylprolyl isomerase CPR3)
- DIA4 (putative serine--tRNA ligase DIA4)
- DSS1 (exoribonuclease II)
- GRS1 (glycine--tRNA ligase)
- IDH2 (isocitrate dehydrogenase (NAD(+)) IDH2)
- ILV5 (ketol-acid reductoisomerase)
- ISM1 (isoleucine--tRNA ligase ISM1)
- KGD1 (alpha-ketoglutarate dehydrogenase KGD1)
- LAT1 (dihydrolipoyllysine-residue acetyltransferase)
- LPD1 (dihydrolipoyl dehydrogenase)
- MAE1 (malate dehydrogenase (oxaloacetate-decarboxylating))
- MET7 (tetrahydrofolate synthase)
- MRS1 (Mrs1p)
- MSD1 (aspartate--tRNA ligase MSD1)
- MSE1 (glutamate--tRNA ligase MSE1)
- MSF1 (phenylalanine--tRNA ligase)
- MSR1 (arginine--tRNA ligase MSR1)
- MST1 (threonine--tRNA ligase MST1)
- MSY1 (tyrosine--tRNA ligase MSY1)
- MTF2 (Mtf2p)
- PDB1 (pyruvate dehydrogenase (acetyl-transferring) subunit E1 beta)
- PDX1 (Pdx1p)
- PET111 (Pet111p)
- PET130 (Pet130p)
- PKP2 (protein kinase PKP2)
- PUT1 (proline dehydrogenase)
- SDH6 (Sdh6p)
- SLM5 (asparagine--tRNA ligase SLM5)
- SUV3 (ATP-dependent RNA helicase SUV3)

Complexes and other annotated entities (2):
- GRX5 iron-sulfur cluster assembly homodimer complex: located in, IDA PMID:11950925
- N-acetylglutamate synthase NAGS/NAGK complex: located in, IDA PMID:205532

Further genes annotated to more specific terms (107):
MRPL23, FYV4, MRPL39, COX11, MHR1, MRP2, RIM1, MRPL1, CBS2, MRX14, MRPL38, CBS1, MRPS28, RSM22, MRPS17, ILV6, MRPL51, MRP13, ATP1, NAM9, MRPS12, IMG1, RSM27, COR1, MRPS18,
MRP1, TIM44, RSM26, MRP49, RSM18, MRPL15, RSM10, PAM17, RSM23, IDP1, YHM2, MRPS8, MRPL27, PTH4, MRP7, MRP35, MRPL36, 15S_RRNA, MRPL8, LSC1, RSM7, RSM19, CBP3, MRPL37, RTC6,
MRP17, MRPL13, MRPL31, RSM28, MNP1, MRPL49, PET123, IMG2, ECM10, MRPL19, MRPL20, VAR1, MRPL33, MRPL11, MRPL50, MRP51, MRPL44, MRPL25, MRPS9, YML6, PAM18, MRPS35, MRPL40, SLS1, MRPL35,
MRPL6, SWS2, KGD4, MRPL32, MRP4, EHD3, RSM24, MRPL10, MDJ2, ABF2, MRPL3, QRI5, MRPL22, MIP1, PAM16, MRPS16, CHA1, MRP20, RML2, PPE1, MRPL9, KGD2, MRPL28, MRPL17, MRPS5,
MRP21, MRPL7, RSM25, MGM101, MRPL4, MRPL16, MRPL24

GO term: mitochondrial matrix
The gel-like material, with considerable fine structure, that lies in the matrix space, or lumen, of a mitochondrion. It contains the enzymes of the tricarboxylic acid cycle and, in some organisms, the enzymes concerned with fatty acid oxidation.
Identifier: GO:0005759
Synonyms: mitochondrial lumen
Parent terms: is a intracellular organelle lumen; part of mitochondrion
Child terms with annotated genes: PAM complex, Tim23 associated import motor (7); gamma DNA polymerase complex (1); mitochondrial ribosome (91); mitochondrial processing peptidase complex (3); mitochondrial nucleoid (25); NAGS/NAGK complex (1)
